Organism: Xenopus laevis
Source: Gene Ontology annotations
Aspect: molecular function
Evidence codes: IEA electronic annotation; ISS sequence or structural similarity

Genes annotated directly (3):
- hnrnpc.L (heterogeneous nuclear ribonucleoprotein C (C1/C2) L homeolog): enables, ISS
- fmr1.L (fragile X messenger ribonucleoprotein 1 L homeolog): enables, ISS
- fmr1.S (fragile X messenger ribonucleoprotein 1 S homeolog): enables, ISS

Genes annotated directly: enables, IEA (8):
- ythdf2.L (YTH N6-methyladenosine RNA binding protein F2 L homeolog)
- ythdc1.L (YTH N6-methyladenosine RNA binding protein C1 L homeolog)
- ythdf3.L (YTH N6-methyladenosine RNA binding protein F3 L homeolog)
- ythdf2.S (YTH N6-methyladenosine RNA binding protein F2 S homeolog)
- ythdf1.S (YTH N6-methyladenosine RNA binding protein F1 S homeolog)
- ythdf1.L (YTH N6-methyladenosine RNA binding protein F1 L homeolog)
- ythdf3.S (YTH N6-methyladenosine RNA binding protein F3 S homeolog)
- ythdc2.L (YTH N6-methyladenosine RNA binding protein C2 L homeolog)

GO term: N6-methyladenosine-containing RNA reader activity
A protein adaptor that recognizes and binds an RNA molecule modified by N6-methyladenosine (m6A), a modification present at internal sites of mRNAs and some non-coding RNAs.
Identifier: GO:1990247
Parent terms: is a protein-RNA adaptor activity
